Organism: Sus scrofa
Source: Gene Ontology annotations
Aspect: biological process
Evidence codes: IEA electronic annotation

Genes annotated directly (1):
- MAD2L1BP (MAD2L1 binding protein): involved in, IEA

GO term: deactivation of mitotic spindle assembly checkpoint
A positive regulation of the mitotic metaphase/anaphase transition that results from deactivation of the mitotic spindle assembly checkpoint.
Identifier: GO:1902426
Synonyms: mitotic spindle assembly checkpoint silencing; mitotic spindle assembly deactivation
Parent terms: is a negative regulation of mitotic spindle assembly checkpoint signaling
